Organism: Homo sapiens
Source: Harmonizome dataset CTD Gene-Disease Associations
Set type: disease
Association: gene-disease associations by manual literature curation
Measurement: association by literature curation

Genes (1327):
CYP2D6, DRD2, HTR1A, TAC1, ADORA1, EDN1, EDN3, EDN2, CHRM2, LHB, GNRH1, NISCH, CRH, PRL, PDYN, KNG1, TRH, GNAI2, POMC, AGT, TACR1, UTS2, GCG, NTS, FOS,
TNF, SLC22A2, CASP3, MAPK1, MAPK3, REN, IL6, BCL2, KCNH2, IL1B, BAX, CYP3A4, EGR1, ABCB1, BDNF, ADRB2, CAT, TH, ADRB1, NPY, VEGFA, NOS2, NPPA, JUN, CCL2,
AKT1, CXCL8, MAPK8, PENK, AVP, PTGS2, STAT3, TGFB1, NFKB1, RELA, IL10, IFNG, NGF, CREB1, SOD2, HMOX1, MMP9, NFKBIA, CYP1A2, TP53, ADRA2A, CALCA, ICAM1, INS, SERPINE1,
TIMP1, JUNB, FAS, BCL2L1, IL1A, MYC, IL4, DRD1, GFAP, CASP9, CNR1, NOS1, APP, GSK3B, CASP8, NPPB, MPO, GAD1, FOSB, FGF2, SLC22A1, SOD1, ABCB11, PARP1, CASP7,
IL2, CHRNA4, NR3C1, IL12B, NOS3, OPRM1, MMP2, DDIT3, SLC22A3, IGF1, CXCL1, OXT, EGFR, ACHE, HTR2A, MYH7, CLU, FASLG, NR4A1, CYP1A1, PRKCD, PRKCA, HTR3A, VCAM1, LEP,
S100A9, NR1I2, NUPR1, HOMER1, MAPK9, ABCG2, MAP2K1, MAOA, CDKN1A, FN1, PPARGC1A, PCNA, ADRA1A, DUSP1, CYP3A5, TNFRSF1A, GNAS, CYP2C9, CHRNB2, CCL5, MMP1, ATF3, MAPK14, GSTP1, ADRA1B,
CCL3, CDKN1B, ATP2A2, CCND1, GABRA1, CYCS, SPP1, COL3A1, ABCC2, TRPV1, ODC1, GRIA1, TLR4, ARC, F3, GH1, CHRM1, PPARA, CYP2E1, ADRB3, ALB, HMGCS1, HSPA5, FSHB, TAGLN,
ABCC4, COL1A1, MAOB, TGFB2, STAR, ADRA1D, HTR2C, RAC1, CTNNB1, PLAT, GJA1, CES2, LPL, TNFSF10, GRIN2A, TFRC, GRIN2B, INHBA, CPT1A, PRKCE, OPRK1, EDNRB, PPP1R1B, CFTR, SLC6A4,
ADORA2A, INHBE, NFE2L2, CYP2C19, ABCC3, CYBB, NCF1, SGK1, SCD, HRH1, TXN, ASNS, IL12A, GABRG2, CSF2, ARRB2, ATF4, DEPP1, BNIP3, GRIN1, PLA2G4A, SLC2A3, CCN2, S100A8, COMT,
GPX1, FASN, STAT1, VIM, DBH, FABP1, RGS4, SLC6A3, GAP43, CCND3, ID2, PTGS1, CXCL2, SLC2A4, IL18, PRKCB, G6PD, MMP3, ABCC1, MTOR, EPO, HIF1A, FOSL1, FOSL2, HSPB1,
OPRD1, HTR7, CREM, MMP13, RB1, CXCL10, CXCR4, PER1, ASAH1, RAMP2, DRD3, CEBPB, PLAU, EDNRA, LSS, CAMK2A, CFLAR, XIAP, F2, ADCY5, CX3CL1, LITAF, ANXA1, GAST, RYR2,
KDR, GAD2, CASP6, FGFR1, ACE, TIMP2, APOE, KCNJ3, CASP12, BDKRB2, CTSL, CCK, THBS1, VCAN, SLC22A7, LMCD1, NTRK2, CALB1, GRIA2, SREBF1, GDNF, ACTA2, NR0B2, ATF2, SLC2A1,
HGF, ALDH1A1, ADIPOQ, IRS1, GCLC, KCNA5, SELL, GAPDH, CAV1, FCGR2B, EIF2AK3, PPP2CA, CALR, IGFBP3, CDK1, BAD, PVALB, DDIT4, MYL9, GABRB3, GSR, LDLR, GADD45A, POR, ITGB1,
APAF1, GSTM1, HSP90AA1, ANXA2, PTK2, CRYAB, BMP4, UGT1A1, CASP1, S100A4, CYP1B1, PLCG1, PDE4B, MYH6, EGF, E2F1, CCNG1, KLF4, ADRA2B, SERPINA3, HSPA8, FOXO1, PTK2B, CTSB, LCN2,
WIPI1, GATA3, BIRC5, SELP, GCLM, NOX4, SULT1A1, PER2, AGTR1, C3, HBEGF, CASP2, S100B, CDK2, HSPA1A, HTR1B, EIF5, PPP1R15A, IL1RN, GPX3, RGS2, MBP, HPSE, ELK1, EIF2A,
SRC, SELE, TNFRSF10B, ADORA3, GAL, SERPINB2, DDC, THY1, BID, FKBP5, CP, SCG2, PCK1, ARRB1, HSF1, TGFB3, PPARG, IL13, TGFA, XBP1, CYP2C8, SPHK1, AKT2, EGR2, TJP1,
H2AX, IL5, JUND, GUCY1B1, CITED2, SIRT1, PDGFRB, CD44, GDPD3, MSMO1, PHGDH, UCP2, LBP, NCF2, CTSD, CCNE1, BDKRB1, RPS6KB1, COL18A1, CHAT, MAP3K5, NR3C2, GATA4, CDK5, FST,
CACNA1C, SLC8A1, TEK, F2R, AREG, ITGA2, SPON1, PTGDS, CYBA, GABRB2, NR1I3, MAP2, FNDC4, ADRA2C, HMGCR, FOXO3, HERPUD1, IGFBP2, CD36, MAP2K2, BTG2, NTF3, ADAMTS1, OXTR, CAMK4,
PDK4, GDF15, GHRL, ALOX5, IGFBP5, ACTB, RAF1, AGTR2, SPARC, SLC1A2, CCN1, HSPD1, G0S2, IL2RA, ITGAM, ABCA1, BIRC3, XDH, CARTPT, BCHE, CEBPD, CCKBR, PDGFB, MCL1, GRK2,
CCNB1, TBX21, RASA1, HPCA, NES, BAK1, COL1A2, ATP5F1A, GLUL, MAP2K6, CYP2B6, GABRB1, GSTA2, NPY1R, HPN, MDM2, FLT1, AVPR1A, ADM, MGLL, HMGCS2, SLC22A8, HIGD1A, STAT6, ANXA5,
CDK4, EREG, EFNA1, NQO1, TRIM2, SRGN, DUSP6, CHRM3, SLC22A5, ANXA3, CXCL5, APOA1, TOP2A, SLC22A4, CDH1, CEBPA, MAPT, MGMT, GSTM3, ATP1A1, GCK, MT1A, BCL2L11, BIRC2, RELN,
SQLE, ARAF, DHFR, PRKCZ, PECAM1, PLCB1, GPT, UGT1A6, SLCO2A1, CHRM4, GADD45G, FKBP1B, SYN2, MYL2, RRM2, ANGPTL4, PLA2G2A, NEFH, HNF4A, CKB, CNR2, MME, CAPN2, PF4, IGF1R,
PLIN2, SLC18A2, ATF6, CSRP3, VASP, GABRA4, CCL20, HRH2, OCLN, INSIG1, SQSTM1, ESR1, DNAJB9, THBD, LDHB, COL4A1, NRP1, NAMPT, AIFM1, CXCL12, EIF4EBP1, CLDN1, VCL, ACKR3, TNFSF11,
SOCS3, THRA, DLG4, GRIK2, MKI67, SYP, SLC6A2, TIMP3, PKM, CDC42, PPBP, CDKN2A, PPP3CA, CD40LG, SNCA, UCHL1, AOC1, LTF, IKBKB, IDI1, CES1, TTR, RHOA, GCH1, PRLR,
KRT18, APEX1, PLD1, ATP1B1, CYP11A1, HTR1D, CASP4, PLAUR, ERBB2, DFFA, FBN1, CTSK, AQP3, NR4A2, KRAS, IGFBP1, TPI1, FADD, SST, OSMR, GCNT2, GSK3A, ERBB4, NFATC4, LEPR,
SOD3, TPM1, VLDLR, VWF, POSTN, DCT, ETFB, CCL4, THRSP, DES, WEE1, ACVR1B, VIP, CCL7, ADCY6, KCNJ6, NME1, LAMB1, KCNQ1, PDGFA, MAP2K3, BMP6, GSTM2, LIF, HMOX2,
HMGB2, PPP1R12A, UCP1, MUC1, GSN, PPARD, CYP2A6, CACNA1I, PIK3R1, COL6A3, EIF1AX, HCN4, ALDOA, AHR, CHRNA7, KCNMA1, CRP, EPOR, GPNMB, HSPA2, HSD11B1, ITGA1, ARG2, CHRNA3, DBP,
HSP90B1, FGF1, TMSB4X, PRDX6, KCND2, NR1D1, ANGPT2, OLR1, SIGMAR1, MYLK, TGFBR1, ACADM, KCNJ11, HSPE1, TNFRSF11B, PTGIS, IGFBP7, IL6ST, SERPINH1, AQP4, SMAD3, GPX2, INSR, PTEN, GRIK5,
FGF5, ERN1, ENO1, POU5F1, MEF2C, CCND2, MAP1B, LMO7, ARHGEF7, PPP1CB, TNFRSF12A, DNAJB1, BAG3, ACTA1, MMP14, TRIB3, ALPP, VGF, NDUFA13, CHRM5, RASGRF1, TK1, SLC29A1, ITGB3, GABBR1,
IL7, DHRS3, CAMKK2, KCNE1, ACO2, DNAJA1, SLC17A6, TFDP1, SHH, ACTG2, ABCB4, BMP7, FGFR2, ACP5, MAPK13, CD4, GRM5, CD74, CD14, IER3, FLRT2, CCNG2, TSPO, SLC1A3, E2F3,
PRKCG, CAMK2B, CPE, PNMT, PRDX2, CCNA2, GHR, IGF2, TXNIP, TUBB, LOX, FABP4, CCNB2, GRK6, TGM1, SFTPB, ENC1, SCN5A, MGST1, LIPC, S100A6, CREBBP, SMAD7, ASS1, TSHB,
NOL3, CYP7A1, BECN1, BHLHE40, CCR2, GRIN3B, DLAT, KCNJ2, HSPA1B, GRIA3, SERPINE2, TFPI, RXRG, FYN, ADAM19, MAP7, TRHR, TNFRSF1B, CHRNA5, KCNJ8, BMPR2, F2RL1, HSPA1L, ECE1, ERP29,
MYBL2, TGFBR2, MGP, ALDOC, FGF9, ITPR1, GRIK1, TNFAIP3, IL11, EP300, FGA, UBE2C, PLP1, HINT1, PRKACB, LAMC1, FOXQ1, DKK1, SYTL2, CKS2, IRS2, SOCS2, EIF2S1, RAMP1, GABRA2,
PDE4A, HSD11B2, CCL11, FHL1, PYGL, EPHX2, PSMB2, HTR2B, CBR1, CDKN1C, EEF1A1, PKLR, NUSAP1, EGR3, CIRBP, KCTD12, CHGA, PLCB3, MARCKS, CSF1, GRM1, IFITM1, E2F2, CHEK1, NRG1,
SCNN1A, CDKN2C, MARCKSL1, CACNA1D, AQP1, AKAP12, SLC9A1, ACACA, APOB, DRD4, HSPB3, NAIP, HRAS, JAK1, MTHFD2, NT5E, FAAH, CDK5R1, NPPC, TRAF2, P4HA1, CTH, TF, SCARB1, SLC22A6,
PATJ, GABRA6, PIK3CA, FOXP1, NR2F1, EFHD1, TRIB2, SULT2A1, AGER, PIR, IL1R1, GSTA3, DHCR24, KRT8, SRXN1, ADA, HOXA5, GPRC5B, EIF4G3, ADCY7, LRRFIP1, EIF4B, THRB, TXNRD1, TNFRSF10A,
TNC, UNG, ITGB5, NOX1, SMAD1, UGT1A9, KLF9, RAPGEF4, RARB, G6PC1, MIF, CTSS, UBC, FOXN3, PDE10A, DIABLO, GPAM, TUBB3, RASGRP1, CA12, FCGR2A, PLTP, MALAT1, ANGPT1, ALDH2,
BRCA1, MYF5, TMCC3, TEX261, RELB, FBXO32, ANXA4, SMAD2, SERPINF1, ALOX15, ADD3, ABCC8, DUSP8, SLC19A1, GAMT, BMAL1, TFPI2, NDRG1, IL3, HBB, RGS9, AQP2, REV3L, NGFR, RAD50,
TRPA1, CACNA2D1, CH25H, POLG, CSHL1, MAFF, HK2, KLF5, CHRNB4, UCP3, LIPE, GSTA4, ACSL6, ARHGAP5, EIF4E, BCL3, ALAS2, NCAM1, S1PR1, IFNGR1, IFRD1, CD68, SERTAD4, STMN1, SERINC3,
TRPV4, COL6A1, PARK7, MIR34A, TIMM17A, ABL1, HPGD, ATP7A, ACACB, S100A11, BCAT1, SREBF2, ARHGDIA, MRAS, DIO2, HAVCR1, MT2A, BBC3, MAS1, PPP1R2, HEXA, SC5D, KLHL24, ATF5, EEF2,
MAP1LC3B, ARNT, NBN, KCNN2, RYR1, SP1, TMEM125, PGK1, CALM1, ADIPOR2, YWHAE, RHOB, FMO1, SERPINB1, CYP2J2, NDUFA5, UCK2, MAPK7, JAK2, F8, SLC30A1, ADCY8, ABTB3, HMGB1, PRKACA,
NOCT, GFRA1, PIGA, GABRD, GNAO1, PMAIP1, PRKAA1, APOBEC3C, MB, ROCK2, SAA3P, C1QB, SIK1, NDRG2, ID1, DUSP4, EFNB3, HSPA4, DPP4, TDG, AP1S1, SLC47A1, NUDT4, HTR6, ATP5F1B,
CXCL9, FABP3, CDH11, CALD1, RPS6KA1, PRMT1, FDFT1, BRAF, CAPN1, FABP5, PIM1, FANCL, RAMP3, ARPP21, NDUFA1, ABLIM1, SOS1, RARRES2, COX17, TRPV2, LBH, PRKCI, SLC12A3, ANKRD1, ATP1A2,
SOX17, SLC5A1, TUBA4A, SLC2A2, AR, DMTN, TNFAIP6, NREP, RBL2, ITGA4, GRB10, LGALS3BP, TST, CD151, CCR6, SFTPA1, KLF6, KPNA2, KCNA1, LAMP2, SNAP25, TOB1, TLR3, CFD, FGF7,
GSTA1, SERPINI1, RRAS, PKP2, PPM1B, CDC25B, SESN1, ERRFI1, SRM, TFF3, CPS1, PLLP, NEFL, SUV39H1, ME1, LGALS3, RPS6, KCNK1, DPYSL3, CACNA1A, NPR1, CYC1, NFKB2, TKT, NCOR1,
PROC, FADS2, EPAS1, TBXA2R, HDAC1, EPCAM, PYCARD, DGAT2, KCNA3, KLK6, NOVA1, KCND3, FMOD, ITGAL, UBE2L6, HPCAL1, AMY1A, MIR150, CARM1, PC, NCOA3, PRKG1, HES1, ABCC6, UGCG,
PDIA4, SELENOP, TSC22D3, HSPH1, PTCH1, PSMB4, ELN, HDAC4, CLIC1, TCF7L2, MYO5A, S100A10, PFKFB3, SLC17A7, RGS8, HCRT, COL4A6, ACP1, CD40, GEM, CSNK2A1, HAS2, SLC39A8, GNAI1, TAF5L,
CABIN1, TFAP2A, PMEPA1, ASL, OPRL1, UGT1A4, RAD51, XRCC1, NFKBIB, MMP7, SELENBP1, PTGER4, B2M, SLC6A6, HTRA1, LTBP2, DSP, DSC2, NLRP3, SULT1A3, PPP2CB, TUBA1A, LGALS1, PDIA6, TRIM34,
RND1, CGA, PTMA, TPM3, ABCC5, ERBB3, P2RY4, HCN2, PLCD1, MFN2, UQCRB, PRKAR2B, MKNK2, FSHR, ALOX12, GZMB, CASP10, POU2F1, H1-2, SLC40A1, RFC3, NUCLEOLIN, CDC25A, NR4A3, SLC20A1,
CDH2, ZFP36, A2M, GOT1, MAPK10, AK4, GSTK1, PNPLA2, CALM2, SMPD1, SLC5A3, CCNC, ELAVL1, NEDD4, ADCY9, KCNK2, EPHX1, CD163, CHUK, CYP19A1, XRCC5, LYN, PLOD2, EIF5A, RTN4,
RASD1, RBL1, TSC22D1, CYB5A, INHA, FGF10, PGM1, CCNL1, GADD45B, TLR2, GSTT1, CRYBA4, PTH, ENO3, PFKP, CSF2RA, KCNK5, MATN2, MAP3K8, CHRNB1, PGAM1, RRAD, KCNB1, PRDX1, KEAP1,
ALAS1, GLDC, NCOA2, SCT, FZD2, FSTL1, GSTO1, P4HB, FGFR3, GJB1, RBPMS, SYT5, LIN7C, STK25, PGD, SYT1, TUBA1C, BOK, SHMT1, GPAT3, EIF4G1, PGRMC1, PALLD, PDPK1, PLN,
REL, PDK1, CD38, PTP4A1, MT3, CSF3, ALAD, SDC2, LAMC2, ALDH3A1, CD8A, TP53INP1, SFTPC, EIF4A2, FAH, SORL1, ADAM10, ENTPD1, TCF12, CAP2, COLEC12, NRN1, TRIM63, HSPG2, PKN2,
SYT11, RET

Gene list: Bradycardia
A slower than normal heart rate (in adults, slower than 60 beats per minute). (Human Phenotype Ontology, HP_0001662)
Link: http://ctdbase.org/detail.go?type=disease&acc=MESH:D001919
